# erdafitinib

Organism: Homo sapiens
Source: DrugCentral

Targets (5):
- FGFR1 (fibroblast growth factor receptor 1): inhibitor; mechanism of action; pIC50 8.921; kinase
- FGFR2 (fibroblast growth factor receptor 2): inhibitor; mechanism of action; pIC50 8.602; kinase
- FGFR3 (fibroblast growth factor receptor 3): inhibitor; mechanism of action; pIC50 8.523; kinase
- FGFR4 (fibroblast growth factor receptor 4): inhibitor; mechanism of action; pIC50 8.244; kinase
- KDR (kinase insert domain receptor): inhibitor; mechanism of action; pIC50 7.434; kinase
